Gene list: 19520915-Table2
Species: Homo sapiens
Database: Harmonizome dataset GeneSigDB Published Gene Signatures
Study: PMID:19520915
Link: http://genesigdb.org/genesigdb/signaturedetail.jsp?signatureId=19520915-Table2
Set type: PubMedID
Association: gene-PubMedID associations by PubMedID of publication reporting gene signature
Measurement: association by data aggregation

Genes (10):
BMAL1 HSPB7 DHRS7C GZMA KDM6A TCN2 MAF CYBB LTF SLC40A1
